GO term: negative regulation of myeloid dendritic cell activation
Species: Homo sapiens
Database: Gene Ontology annotations
Description: Any process that stops, prevents, or reduces the frequency, rate or extent of myeloid dendritic cell activation.
Identifier: GO:0030886
Synonyms: down regulation of myeloid dendritic cell activation; down-regulation of myeloid dendritic cell activation; downregulation of myeloid dendritic cell activation
Parent terms: is a negative regulation of leukocyte activation; is a regulation of myeloid dendritic cell activation
Regulates: negatively regulates myeloid dendritic cell activation
Aspect: biological process
Evidence codes: IMP mutant phenotype

Genes annotated directly (1):
- HAVCR2 (hepatitis A virus cellular receptor 2): involved in, IMP PMID:22842346
